Organism: Mus musculus
Source: Enrichr library Allen Brain Atlas 10x scRNA 2021
Set type: marker genes of a cell type
Resource: https://portal.brain-map.org/

Up-regulated or higher (21):
- Aff2 (AF4/FMR2 family, member 2)
- Gm1604a (predicted gene 1604A)
- Anks1 (ankyrin repeat and SAM domain containing 1)
- Daam1 (dishevelled associated activator of morphogenesis 1)
- Prkar2b (protein kinase, cAMP dependent regulatory, type II beta)
- Ppp1cc (protein phosphatase 1 catalytic subunit gamma)
- Pink1 (PTEN induced putative kinase 1)
- Fnip2 (folliculin interacting protein 2)
- Ptprr (protein tyrosine phosphatase receptor type R)
- Laptm4b (lysosomal-associated protein transmembrane 4B)
- Podxl2 (podocalyxin-like 2)
- Fez1 (fasciculation and elongation protein zeta 1)
- Cdh4 (cadherin 4)
- Barx2 (BarH-like homeobox 2)
- Gsdme (gasdermin E)
- Gm13889 (predicted gene 13889)
- Pygo1 (pygopus 1)
- Hdac4 (histone deacetylase 4)
- Adcyap1r1 (adenylate cyclase activating polypeptide 1 receptor 1)
- Pde1c (phosphodiesterase 1C)
- Ugdh (UDP-glucose dehydrogenase)

Down-regulated or lower (22):
A830018L16Rik, Arpp21, Atrnl1, Brinp1, Cd47, Cdkl5, Cntn5, Csmd3, Dab1, Fam81a, Fry, Gabra1, Gabra2, Gpm6b, Grm8, Kcnh7, Kcnj3, Lrrc4c, Ncam2, Pde4b, Sez6l, Shank1

Gene set: Mouse 82 Sst
